Organism: Homo sapiens
Source: Probes & Drugs

Targets (7):
- TAOK1 (TAO kinase 1): inhibitor; biochemical pActivity 5.77
- ACVR2B (activin A receptor type 2B): inhibitor; biochemical pActivity 5.75
- ACVR1B (activin A receptor type 1B): inhibitor; biochemical pActivity 7.12
- CSNK1D (casein kinase 1 delta): inhibitor; biochemical pActivity 5.74
- CSNK1E (casein kinase 1 epsilon): inhibitor; biochemical pActivity 5.68
- CSNK1A1 (casein kinase 1 alpha 1): inhibitor; biochemical pActivity 6.05
- TGFBR1 (transforming growth factor beta receptor 1): inhibitor; biochemical pActivity 7.03; cellular pActivity 6.38

Compound: GW548057X
